# M2 macrophage, Retina

Organism: Mus musculus
Source: CellMarker 2.0
Tissue: Retina
Condition: normal

Marker genes (6):
- Arg1 (arginase, liver): experiment (PMID 35309305)
- Chil3 (chitinase-like 3): reported as Ym1; experiment (PMID 35309305)
- Igf1 (insulin-like growth factor 1): experiment (PMID 35309305)
- Il10 (interleukin 10): experiment (PMID 35309305)
- Mrc1 (mannose receptor, C type 1): reported as CD206; experiment (PMID 35309305)
- TGF-β: experiment (PMID 35309305)

Cell Ontology: CL:0000890
Papers: Neuroinflammation, Microglia and Implications for Retinal Ganglion Cell Survival and Axon Regeneration in Traumatic Optic Neuropathy. Frontiers in immunology 2022 (PMID 35309305)
